# hypersecretion

Organism: Homo sapiens
Source: Harmonizome dataset GeneRIF Biological Term Annotations
Set type: biological term
Association: gene-biological term associations from literature-supported statements describing functions of genes
Measurement: association by literature curation

Genes (46):
- ABCG1 (ATP binding cassette subfamily G member 1)
- ADIPOQ (adiponectin, C1Q and collagen domain containing)
- AKT1 (AKT serine/threonine kinase 1)
- AQP3 (aquaporin 3 (Gill blood group))
- AQP5 (aquaporin 5)
- AREG (amphiregulin)
- BAX (BCL2 associated X, apoptosis regulator)
- CEBPB (CCAAT enhancer binding protein beta)
- CLCA1 (chloride channel accessory 1)
- CRIPTO (cripto, EGF-CFC family member)
- CTTN (cortactin)
- EGF (epidermal growth factor)
- EGFR (epidermal growth factor receptor)
- FOXA2 (forkhead box A2)
- GH1 (growth hormone 1)
- GNAS (GNAS complex locus)
- HMOX1 (heme oxygenase 1)
- HTR1A (5-hydroxytryptamine receptor 1A)
- IGF1 (insulin like growth factor 1)
- IGF2R (insulin like growth factor 2 receptor)
- IL1B (interleukin 1 beta)
- INS (insulin)
- KLK11 (kallikrein related peptidase 11)
- KRAS (KRas proto-oncogene, GTPase)
- MAPK1 (mitogen-activated protein kinase 1)
- MMP9 (matrix metallopeptidase 9)
- MTOR (mechanistic target of rapamycin kinase)
- MUC2 (mucin 2, oligomeric mucus/gel-forming)
- MUC5AC (mucin 5AC, oligomeric mucus/gel-forming)
- MUC5B (mucin 5B, oligomeric mucus/gel-forming)
- MUC8 (mucin 8)
- NRG1 (neuregulin 1)
- NRP1 (neuropilin 1)
- PASK (PAS domain containing serine/threonine kinase)
- PIK3CA (phosphatidylinositol-4,5-bisphosphate 3-kinase catalytic subunit alpha)
- POMC (proopiomelanocortin)
- PRL (prolactin)
- RAB18 (RAB18, member RAS oncogene family)
- RELA (RELA proto-oncogene, NF-kB subunit)
- SCG2 (secretogranin II)
- SST (somatostatin)
- SSTR1 (somatostatin receptor 1)
- STAT6 (signal transducer and activator of transcription 6)
- TNF (tumor necrosis factor)
- TRPM8 (transient receptor potential cation channel subfamily M member 8)
- TRPV1 (transient receptor potential cation channel subfamily V member 1)
